# L-ascorbic acid transmembrane transporter activity (GO:0015229)

Organism: Mus musculus
Source: miEAA, GO Annotations indirect mature

microRNAs (21):
mmu-miR-876-5p, mmu-miR-26a-5p, mmu-miR-5125, mmu-miR-141-3p, mmu-miR-3085-3p, mmu-miR-340-5p, mmu-miR-200a-3p, mmu-miR-3110-5p, mmu-miR-292a-5p, mmu-miR-290a-5p, mmu-miR-129-1-3p, mmu-miR-129-5p, mmu-miR-3470b, mmu-miR-3473d, mmu-miR-3064-5p, mmu-miR-3087-3p, mmu-let-7b-5p, mmu-miR-129-2-3p, mmu-miR-1896, mmu-miR-181a-5p, mmu-miR-674-5p
